MYELODYSPLASTIC SYNDROME
Homo sapiens, DisGeNET, all sources

UMLS: C3463824
Class: Neoplastic Process

Score 0.3 or more (67):
GATA2, U2AF1, SF3B1, TET2, ASXL1, SBDS, ZRSR2, SETBP1, RUNX1, FANCB, MPL, PTPN11, SRSF2, TP53, ATRX, RAD51, CALR, XRCC2, BRCA2, ERCC4, FANCD2, SH2B3, BRCA1, CBL, CDKN2B,
CEBPA, CSF1R, CSF3R, EPO, MECOM, EZH2, FANCA, FANCC, FANCE, FANCF, FANCG, GATA1, RAD51C, MAD2L2, UBE2T, FANCL, FANCI, FANCM, PALB2, BRIP1, SLX4, HFE, PLCB1, BMI1, KRAS,
MYC, DLK1, SAMD9, DAPK1, CTNNA1, CUX1, TLR2, ARHGAP26, CFLAR, HDAC1, LYL1, STAG2, ACSL6, CTC1, BLM, SPHK1, SMPD3

Score 0.1 to 0.3 (65):
DNMT3A, IDH1, IDH2, JAK2, KIT, NRAS, RPS14, THPO, DDX41, GFI1, PIGA, RPS19, TERC, HRAS, SRP72, TERT, GFI1B, ELANE, LIG4, ABL1, BCL2, BCR, BRAF, BUB1, BUB1B,
CD33, CD34, CD38, CDKN2A, CCR7, CSF2, CSF3, DKC1, ETV6, FLT3, GNB1, GSTT1, IL6, IRF1, KMT2A, MT-TL1, NPM1, NUP98, ABCB1, RAF1, SMARCD2, SRP54, TNF, VEGFA, WT1,
BUB3, TRIP13, RECQL4, CEP57, GINS1, TCIRG1, HAX1, SF3B2, NBEAL2, TINF2, CD274, RFWD3, EFL1, DNAJC21, NAGS

Score below 0.1, mostly text-mined (901):
DNMT1, GSTM1, HOXD13, HTC2, RARS1, S100A9, SCN4A, SCT, STAT3, SGCE, BCOR, IL3, KITLG, MLF1, MAPK1, TGFB1, WNT1, TBC1D9, INTS1, DERL1, RN7SL263P, CTNNB1, HOXA9, HPGDS, AADAC,
FAS, CD14, IL1B, CXCL8, PAFAH1B1, FBXW4, TRBV20OR9-2, YWHAE, TNFSF10, SLU7, CHEK2, PRDM16, NLRP3, SLCO6A1, GSTK1, MIR21, ATM, CCND1, CD6, CD59, CDA, CRK, MAPK14, E2F1, EGR1,
HSPA9, IFNG, IL2RA, ISG20, MMP9, MVD, PTEN, SPARC, TFRC, THY1, AIMP2, SOCS1, GRAP2, MRPL28, AHSA1, SUB1, RNF19A, POLDIP2, NXT1, SALL4, H3P9, H3P10, CALCA, CASP3, CD36,
CDKN1C, CSNK1A1, DCC, NQO1, HIF1A, HLA-DRB1, MDM2, MECP2, MGMT, NCAM1, PIK3CA, PLCG1, PTPRC, RARA, BCL2L10, DICER1, PRAME, WT1-AS, PSMG2, BCORL1, MIR143, MIR155, MIR22, MIR222, LOC102724594,
ACTB, PARP1, AKT1, ANPEP, RUNX2, RUNX1T1, CD55, DDIT3, ATN1, ENPEP, EPOR, ERCC2, FCGR3A, FCGR3B, FECH, FHIT, FUT4, GEM, GYPA, GZMB, HBA1, HBA2, HOXA@, IGF1, IL3RA,
IL10, IL17A, ITGA2B, KIR3DL1, CD99, MME, MPO, MYB, MYBL2, MYD88, NF1, OGG1, PDCD1, PIK3CB, PIK3CD, PIK3CG, MAPK3, PTPN6, RAG1, RPL22, S100A8, CXCL12, SPN, TLR4, KDM6A,
XRCC1, CXCR4, PROM1, IER3, MBD2, AURKB, DOCK4, IGHV1-12, DLL1, FOXP3, CRBN, QRSL1, POGLUT1, HAMP, PHF6, HAVCR2, RBM45, MIR145, MIR146A, ABAT, ABCB7, ADA, ANGPT1, ANGPT2, APC,
APEX1, ATR, VPS51, CASP1, CD47, CD69, CDC25C, CDKN1A, CDKN1B, CDKN2C, CFL1, CHGB, CREBBP, CSF1, CTAG1B, CTLA4, DCK, DDX10, EIF4E, ERCC6, ETFA, FGF3, FLT1, FLT3LG, FUT1,
G6PD, XRCC6, GLI1, GNAS, GOT1, GPX3, GSTP1, H2AX, HLA-A, HLA-DPB1, HMOX1, AGFG2, HSPA4, ID4, IFI27, IGF1R, IL2, IL18, ITGB3, LGALS9, LIF, MAD2L1, SMAD7, MCL1, MEFV,
MET, MMP2, MNDA, MSH2, MUC1, MXI1, MYH11, NEDD8, GNE, NOTCH1, ORC5, PLK1, PMAIP1, MAPK8, PSMD9, PURA, RAC1, RAP1GAP, RB1, RING1, SEMG1, SOAT1, STAT1, AURKA, TEK,
TGFBR1, TIMP1, TIMP2, TP73, TPO, TRAF6, TWIST1, UBE2I, WAS, XIST, DEK, MAFK, NUP214, HMGA2, CDR3, NR0B2, PPM1D, RIPK1, NR1I2, RPL23, EEF1E1, SPAG6, AKAP12, ZNF197, GDF11,
TRIB1, IKZF1, CIB1, ATG7, ZNRD2, DCTN6, MLLT11, AKAP13, ANKRD26, KDM6B, SIRT1, BRD4, TRIB2, HIPK2, TMED7, LEF1, PLCE1, SLC25A37, ATRAID, CXXC5, IL23A, GDE1, LUC7L2, LAMTOR1, BBX,
INTS2, KMT2C, NSD1, ATG3, BRCC3, BAALC, PDCD1LG2, ARHGAP24, SOX7, G6PC3, FTMT, TPPP2, PDIK1L, CLEC12A, SAMD9L, CTAG1A, PGP, TICAM2, MIR125A, MIR125B1, MIR134, MIR34A, MIR378A, RGPD2, TMED7-TICAM2,
COMMD3-BMI1, PSC, H3P12, H3P23, ABO, ACHE, ACVR2A, JAG1, AHSG, ALAS2, ALK, ALOX5, ALPI, ALPP, ANG, ANXA2, ANXA5, APAF1, BIRC2, BIRC3, XIAP, BIRC5, FASLG, AR, ARG1,
STS, AXL, AZGP1, BAAT, BCHE, BDH1, BDNF, BIK, BLVRB, BMP2, BMP4, BNIP3L, BTK, CACNA1A, CAMP, CAPN1, CAST, CASP5, CASP8, CBFB, CCND3, CCNH, CD247, CD19, MS4A1,
CD22, CD28, CD40, CD40LG, CD44, CD48, CD68, CDC20, CDH1, CDK2, CDKN2D, CDKN3, CD52, CEBPE, CEACAM8, CHEK1, CHRM4, CCR6, COL4A2, COX8A, CPT1A, CPT2, CRAT, CREB1, CTBP1,
CYBA, CYP1B1, CYP2B6, CYP2E1, CYP3A4, CYP3A5, DAB2, DAP, DAPK3, ACE, GADD45A, DECR1, DIAPH1, DIO3, DLX4, SARDH, DUSP1, TOR1A, EBF1, EGF, ENDOG, ENG, SLC29A1, EP300, EPHA3,
EPHB2, ERCC1, ERG, ESR1, ETS1, ETV1, EVPL, F2R, F9, FGF1, FHL2, FOXM1, FOXO1, FOXO3, FLI1, FLII, FOS, FRZB, GABPA, GFAP, GGT1, GH1, GP9, GPI, GPT,
GRB2, PDIA3, GSK3A, GSK3B, GYPB, GYPE, GYS1, HAS2, HBG1, HBG2, HCK, HGF, HIC1, HLA-B, HLA-C, HLA-E, HMGB1, HMGA1, NR4A1, SLC29A2, HNRNPA1, HNRNPD, HNRNPK, HOXA11, HOXA13,
HOXB@, HP, PRMT1, HES1, HTR1B, IAPP, ICAM1, IFIT1, IFNA2, IGF2, IGFBP3, IGH, IGHG3, IL1A, IL7, CXCR2, IL13, IL15, CXCL10, INPP5D, IRAK1, ITGA4, ITGAM, ITGB4, ITIH4,
JAK1, JAK3, JARID2, KDR, KIR2DL1, KIR2DL3, LAG3, STMN1, LDLR, LEP, LEPR, LRP1, LTA, MARCKS, MXD1, SMAD5, MCM2, MEIS1, MIF, MLH1, MLLT1, MLLT3, MMP1, MMP14, CD200,
MPV17, MSH3, MST1, MT1E, MT-CO1, MT-CO2, MTHFR, MTTP, MYT1, NAGLU, NBN, SEPTIN2, NFE2L2, NFKB1, NGF, NME1, NME4, NOP2, NOS1, NOS2, NR4A2, OPRK1, P2RX7, PAK1, PCM1,
PCNA, PDE4A, PDGFRB, PGK1, PIP4K2A, PLA2G4A, PLCB4, POMC, PTPA, PPP3CA, PRB1, PRKCA, EIF2AK2, PRSS1, PSMA7, PSMB6, PTCH1, PTK2, PTPN13, PURB, RAD52, RANBP2, RAP1A, RAP1B, RBMY1A1,
OPN1LW, REG1A, RELA, RIT1, ROBO1, ROBO2, ROS1, RPA3, RPL27A, RRM2, SAA1, SAA2, TSPAN31, SCN7A, SRL, CCL2, CCL20, SELE, SFRP1, SFRP4, SFRP5, SIPA1, SKI, SLC19A1, SLC22A5,
SMARCA1, HLTF, SMARCB1, SOD2, SPP1, SRF, STAT5A, STAT5B, STK4, STK11, SYK, SYT1, TBCC, TCF4, TCF21, PPP1R11, TDG, PRDX2, TFR2, TGFBI, TGFBR2, THBD, THBS1, TIA1, TIE1,
TK1, TK2, TLR1, TNFRSF1A, TNFRSF1B, TOP2A, TP53BP1, TPMT, TRAF2, TRI-AAT9-1, TRP-AGG2-5, TRPC1, TTR, TNFRSF4, TYRP1, UBE2N, NR1H2, UROD, UROS, USF2, VHL, WRN, XPA, XRCC3, XRCC5,
YY1, YWHAB, ZNF140, ZBTB17, MAP3K12, PRDM2, GPR68, TCL1A, SLC7A5, CHRNE, USP9X, BAP1, EOMES, FZD9, MAD1L1, KLF11, CNTNAP1, IKBKG, YBX3, PDLIM4, TP63, NUMB, IRS2, STX11, EED,
FADD, TNFRSF10C, TNFRSF10B, TNFRSF10A, IL18R1, MCM3AP, PRC1, PIAS2, PKMYT1, MYOM2, IL32, MSC, CRLF1, SRSF11, ABCG2, GDF15, APOBEC3B, ESPL1, HDAC9, TM9SF4, KEAP1, ELMO1, GAB2, MVP, PDCD6,
DNM1L, EBI3, STUB1, SF3A1, TLR6, SEMA3A, ECI2, CIB2, COLEC10, PRPF8, PDLIM5, SPINT2, EBP, PLK4, NES, PLK2, ZMYND11, SEPTIN9, HPSE, RAB40B, GLIPR1, RIPK3, PIM2, DIDO1, PSIP1,
RASSF1, PARK7, U2AF2, KLRK1, PLA2R1, ANKRD28, USP24, CRTC1, ZFPM2, SUZ12, CABIN1, PIGN, AMACR, CLEC5A, CADM1, PRPF40B, PART1, SIN3A, L3MBTL1, WIPI2, FBXL5, SLC17A5, DNAI1, FOXP1, BBC3,
DKK3, NAAA, SETD2, DROSHA, PYCARD, ICOS, SEC61A1, RRM2B, IRAK4, GP6, CDKL3, TLR7, CDC40, ZMYND10, POMP, DCDC2, PIAS4, TRIM33, NBAS, ACSL5, RTEL1, SPA17, TLR9, NANS, RIN2,
KRT20, NSD3, MARCHF1, ASXL2, SAGE1, ATF7IP, CHFR, AP5M1, PAG1, HDAC8, CFC1, CCL28, TCIM, MFF, CHPT1, SLC12A9, PCBP4, CD177, RALGAPB, CIP2A, TRIB3, LSM2, ZNF410, HPSE2, GORASP1,
WNK1, GATM, MPPE1, FSD1, SLC52A2, USB1, ZMAT4, DHDDS, PANK2, CXXC4, MAP1LC3B, CHST9, UCK1, FSD1L, MAGT1, USP42, MAML2, SYVN1, GLIS2, KDM2B, CCDC54, ATAD1, UBASH3B, GFM1, DERL3,
MYSM1, SP7, FGD4, MSI2, UHMK1, TSHZ2, SGCZ, A2ML1, PRIMA1, PWAR1, HJV, ERFE, HBFQTL4, MLKL, ZBTB38, MDS2, FRYL, ILDR1, TSPAN33, COL6A4P1, ARSH, RBMY2DP, RBMY1D, HOXB-AS3, LINC01194,
MIRLET7A3, MIRLET7B, MIR10A, MIR10B, MIR124-3, MIR126, MIR144, MIR150, MIR15A, MIR17, MIR195, MIR20A, MIR205, MIR210, MIR221, MIR223, MIR28, MIR29A, MIR29B1, MIR29B2, MIR30A, MIR30D, MIR320A, MIR34B, MIR93,
MIR99B, MIR17HG, UBL7-DT, MIR196B, MIR424, TIFAB, MIR451A, LEF1-AS1, SFTPA1, MIR595, MIR636, MIR661, POTEF, MIR671, PSS, TEC, MIR874, MIR1275, ALL1, KLRC4-KLRK1, MIR4485, MIR4462, MIR4725, MTCO2P12, LINC02605,
H3P13
